# P00019 Endothelin signaling pathway

Organism: Homo sapiens
Source: miEAA, miRWalk Pathways mature

microRNAs (123):
- hsa-let-7a-5p
- hsa-let-7b-5p
- hsa-let-7c-5p
- hsa-let-7d-5p
- hsa-let-7i-5p
- hsa-miR-1-3p
- hsa-miR-100-5p
- hsa-miR-101-3p
- hsa-miR-103a-3p
- hsa-miR-10a-5p
- hsa-miR-10b-5p
- hsa-miR-122-5p
- hsa-miR-1226-3p
- hsa-miR-124-3p
- hsa-miR-125b-5p
- hsa-miR-126-3p
- hsa-miR-1260b
- hsa-miR-128-3p
- hsa-miR-1296-5p
- hsa-miR-1301-3p
- hsa-miR-132-3p
- hsa-miR-133a-3p
- hsa-miR-137-3p
- hsa-miR-142-3p
- hsa-miR-143-3p
- hsa-miR-146b-5p
- hsa-miR-148b-3p
- hsa-miR-149-3p
- hsa-miR-149-5p
- hsa-miR-155-5p
- hsa-miR-15a-5p
- hsa-miR-15b-5p
- hsa-miR-16-5p
- hsa-miR-17-3p
- hsa-miR-17-5p
- hsa-miR-181a-5p
- hsa-miR-182-5p
- hsa-miR-184
- hsa-miR-185-5p
- hsa-miR-186-5p
- hsa-miR-18a-3p
- hsa-miR-1908-5p
- hsa-miR-192-5p
- hsa-miR-193b-3p
- hsa-miR-196b-5p
- hsa-miR-197-3p
- hsa-miR-199a-3p
- hsa-miR-199a-5p
- hsa-miR-19b-3p
- hsa-miR-200c-3p
- hsa-miR-203a-3p
- hsa-miR-204-5p
- hsa-miR-205-5p
- hsa-miR-21-5p
- hsa-miR-215-5p
- hsa-miR-22-3p
- hsa-miR-221-3p
- hsa-miR-224-5p
- hsa-miR-23b-3p
- hsa-miR-24-2-5p
- hsa-miR-24-3p
- hsa-miR-25-3p
- hsa-miR-26b-5p
- hsa-miR-27b-3p
- hsa-miR-28-5p
- hsa-miR-296-3p
- hsa-miR-29a-3p
- hsa-miR-29b-3p
- hsa-miR-29c-3p
- hsa-miR-302a-3p
- hsa-miR-302b-3p
- hsa-miR-302c-3p
- hsa-miR-302d-3p
- hsa-miR-30a-5p
- hsa-miR-30c-5p
- hsa-miR-31-5p
- hsa-miR-32-5p
- hsa-miR-320a-3p
- hsa-miR-320b
- hsa-miR-324-3p
- hsa-miR-324-5p
- hsa-miR-331-3p
- hsa-miR-335-5p
- hsa-miR-33b-5p
- hsa-miR-340-5p
- hsa-miR-342-3p
- hsa-miR-346
- hsa-miR-34a-5p
- hsa-miR-365a-3p
- hsa-miR-375-3p
- hsa-miR-376a-3p
- hsa-miR-3934-5p
- hsa-miR-423-3p
- hsa-miR-423-5p
- hsa-miR-424-5p
- hsa-miR-449c-5p
- hsa-miR-451a
- hsa-miR-483-5p
- hsa-miR-484
- hsa-miR-497-5p
- hsa-miR-505-3p
- hsa-miR-505-5p
- hsa-miR-519d-3p
- hsa-miR-590-3p
- hsa-miR-615-3p
- hsa-miR-652-3p
- hsa-miR-7-5p
- hsa-miR-708-5p
- hsa-miR-744-5p
- hsa-miR-766-3p
- hsa-miR-769-3p
- hsa-miR-769-5p
- hsa-miR-877-3p
- hsa-miR-877-5p
- hsa-miR-9-5p
- hsa-miR-92a-3p
- hsa-miR-92b-3p
- hsa-miR-93-3p
- hsa-miR-93-5p
- hsa-miR-935
- hsa-miR-96-5p
- hsa-miR-98-5p
- hsa-miR-99a-5p
